# adrenal cortical adenoma

Organism: Rattus norvegicus
Source: Rat Genome Database disease ontology annotations
Evidence codes: ISO sequence orthology

An adrenal adenoma that is a benign tumor of the adrenal cortex.

Genes annotated directly (8):
- Cyp11b2 (cytochrome P450, family 11, subfamily b, polypeptide 2): ISO PMID:12457455
- Atp1a1 (ATPase Na+/K+ transporting subunit alpha 1): ISO from ClinVar
- Prkaca (protein kinase cAMP-activated catalytic subunit alpha): ISO PMID:24855271
- Cyp11b1 (cytochrome P450, family 11, subfamily b, polypeptide 1): ISO PMID:12457455
- Atp2b3 (ATPase plasma membrane Ca2+ transporting 3): ISO from ClinVar
- Prkacb (protein kinase cAMP-activated catalytic subunit beta): ISO from CTD PMID:29669941
- Men1 (menin 1): ISO from ClinVar
- Cyp11b3 (cytochrome P450, family 11, subfamily b, polypeptide 3): ISO PMID:12457455

Identifier: DOID:0050891
Synonyms: adrenal cortical adenomas; adrenocortical adenoma; adrenocortical adenomas; Conn's disease; Conn Adenoma; Conn adenomas
Parent terms: is a adrenal adenoma; is a Adrenal Cortex Neoplasms
